# hedgehog family protein binding (GO:0097108)

Organism: Homo sapiens
Source: miEAA, GO Annotations indirect mature

microRNAs (120):
hsa-miR-4753-3p hsa-miR-155-5p hsa-miR-4691-3p hsa-miR-6770-5p hsa-miR-491-3p hsa-miR-6130 hsa-miR-603 hsa-miR-4756-5p hsa-miR-5186 hsa-miR-4484 hsa-miR-6867-5p hsa-miR-570-3p hsa-miR-548x-3p hsa-miR-1249-3p hsa-miR-4768-5p hsa-miR-4739 hsa-miR-548aq-3p hsa-miR-4421 hsa-miR-424-5p hsa-miR-6797-5p hsa-miR-548h-3p hsa-miR-374b-5p hsa-miR-4787-3p hsa-miR-6845-3p hsa-miR-656-3p
hsa-miR-511-3p hsa-miR-4530 hsa-miR-190a-3p hsa-miR-302a-5p hsa-miR-185-5p hsa-miR-548ao-5p hsa-miR-513c-3p hsa-miR-4684-5p hsa-miR-5011-5p hsa-miR-6507-5p hsa-miR-6817-3p hsa-miR-5692b hsa-miR-5692c hsa-miR-561-3p hsa-miR-548bb-3p hsa-miR-1277-5p hsa-miR-212-3p hsa-miR-200a-5p hsa-miR-449b-3p hsa-miR-4306 hsa-miR-297 hsa-miR-6870-5p hsa-miR-6809-3p hsa-miR-548ae-3p hsa-miR-466
hsa-miR-6883-5p hsa-miR-6818-3p hsa-miR-500b-3p hsa-miR-6891-5p hsa-miR-6074 hsa-miR-4662a-3p hsa-miR-6873-3p hsa-miR-339-5p hsa-miR-526b-5p hsa-miR-4779 hsa-miR-7110-3p hsa-miR-513a-3p hsa-miR-6731-5p hsa-miR-548ax hsa-miR-4510 hsa-miR-4728-5p hsa-miR-10a-5p hsa-miR-6785-5p hsa-miR-8485 hsa-miR-3173-3p hsa-miR-369-3p hsa-miR-4643 hsa-miR-1321 hsa-miR-130b-5p hsa-miR-329-3p
hsa-miR-1249-5p hsa-miR-374a-5p hsa-miR-410-3p hsa-miR-200b-5p hsa-miR-3175 hsa-miR-3613-3p hsa-miR-7111-5p hsa-miR-548ah-3p hsa-miR-548c-3p hsa-miR-5580-3p hsa-miR-6129 hsa-miR-548d-3p hsa-miR-548aj-3p hsa-miR-4789-3p hsa-miR-149-3p hsa-miR-8085 hsa-miR-548ac hsa-miR-4709-3p hsa-miR-3606-3p hsa-miR-6732-3p hsa-miR-10b-5p hsa-miR-593-3p hsa-miR-6127 hsa-miR-4723-5p hsa-miR-6133
hsa-miR-6895-3p hsa-miR-362-3p hsa-miR-223-5p hsa-miR-574-5p hsa-miR-218-5p hsa-miR-5698 hsa-miR-3924 hsa-miR-567 hsa-miR-3941 hsa-miR-4644 hsa-miR-6760-5p hsa-miR-6833-3p hsa-miR-548z hsa-miR-548am-3p hsa-miR-548j-3p hsa-miR-6794-5p hsa-miR-5699-3p hsa-miR-186-5p hsa-miR-4716-3p hsa-miR-4789-5p
